# positive regulation of protein sumoylation

Organism: Rattus norvegicus
Source: Gene Ontology annotations
Aspect: biological process
Evidence codes: IDA direct assay; IEA electronic annotation; IMP mutant phenotype; ISO sequence orthology; ISS sequence or structural similarity

Any process that activates or increases the frequency, rate or extent of the addition of SUMO groups to a protein.

Genes annotated directly (6):
- Pias1 (protein inhibitor of activated STAT, 1): involved in, IMP PMID:25031400; IEA; ISO
- Rasd2 (RASD family, member 2): involved in, IDA PMID:19498170
- Rwdd3 (RWD domain containing 3): involved in, IEA; ISS; ISO
- Sumo2 (small ubiquitin-like modifier 2): involved in, IDA PMID:19850744
- Tollip (toll interacting protein): involved in, IDA PMID:19198660
- Traf7 (TNF receptor associated factor 7): acts upstream of or within, ISO

Genes annotated directly: involved in, IEA; ISO (5):
Gnl3 Mul1 Pias4 Sae1 Uba2

Genes annotated directly: involved in, ISO (5):
- Ahrr (aryl-hydrocarbon receptor repressor)
- Arnt (aryl hydrocarbon receptor nuclear translocator)
- Cdkn2a (cyclin-dependent kinase inhibitor 2A)
- Hdac4 (histone deacetylase 4)
- Pias3 (protein inhibitor of activated STAT, 3)

Identifier: GO:0033235
Synonyms: positive regulation of sumoylation
Parent terms: is a regulation of protein sumoylation; is a positive regulation of protein modification by small protein conjugation or removal
Regulates: positively regulates protein sumoylation
